embryonic/larval midgut (part 5 of 6)
Drosophila melanogaster, Alliance of Genome Resources curated wild-type expression

Middle part of the embryonic/larval alimentary canal. The midgut runs from the proventriculus to its posterior end, where it meets the hindgut, immediately anterior to the insertion of the Malpighian tubules. In the larva, there are the 4 gastric caeca at the anterior end.

Identifier: FBbt:00001882
Synonyms: larval midgut; midintestine
Parent terms: is a midgut; part of embryonic/larval gut
Child terms with annotated genes: midgut imaginal island (12); embryonic/larval anterior midgut (104); embryonic/larval middle midgut (81); embryonic/larval posterior midgut (91); embryonic/larval midgut cell (161); gastric caecum (214); larval midgut epithelium (128); larval anterior-middle midgut junction (1)

Genes expressed here, continued:
- CG42336: (embryonic stage 14, RNA in situ); (embryonic stage 16, RNA in situ); 2 more
- rump: (embryonic stage 13, RNA in situ); (embryonic stage 14, RNA in situ); 2 more
- Ppn: (embryonic stage 16, immunohistochemistry) PMID:21387145
- ttk: (embryonic stage 14, RNA in situ); (embryonic stage 13, RNA in situ); 2 more
- Xbp1: (embryonic stage 13, RNA in situ); (embryonic stage 16, RNA in situ); 3 more
- CG9281: (embryonic stage 16, RNA in situ); (embryonic stage 13, RNA in situ); 2 more
- cpb: (embryonic stage 13, RNA in situ); (embryonic stage 14, RNA in situ); 2 more
- Ttd14: (embryonic stage 15, RNA in situ); (embryonic stage, in situ reporter); 4 more
- CG1309: (embryonic stage 14, RNA in situ); (embryonic stage 13, RNA in situ); 2 more
- CG33217 (uncharacterized protein): (embryonic stage 14, RNA in situ); (embryonic stage 16, RNA in situ); 2 more
- Zip99C: (third instar larval stage, immunohistochemistry) PMID:25006035
- Cbs: (embryonic stage 13, RNA in situ); (embryonic stage 16, RNA in situ); 2 more
- Gar1: (embryonic stage 13, RNA in situ); (embryonic stage 14, RNA in situ); 2 more
- CG1785: (embryonic stage 14, RNA in situ); (embryonic stage 13, RNA in situ); 2 more
- Noc2 (Nucleolar complex protein 2): (embryonic stage 13, RNA in situ); (embryonic stage 14, RNA in situ); 2 more
- Stoml2: (embryonic stage 15, RNA in situ); (embryonic stage 16, RNA in situ); 2 more
- Scgdelta: (embryonic stage, RNA in situ) PMID:15161095
- mab-21: (embryonic stage 16, RNA in situ); (embryonic stage 13, RNA in situ); 2 more
- CG12107: (embryonic stage 16, RNA in situ); (embryonic stage 14, RNA in situ); 2 more
- Fdh: (embryonic stage 15, RNA in situ); (embryonic stage 14, RNA in situ); 2 more
- bbg: (embryonic stage 14, RNA in situ); (embryonic stage 16, RNA in situ); 2 more
- timeout: (embryonic stage 14, RNA in situ); (embryonic stage 15, RNA in situ); 2 more
- CG1416: (embryonic stage 14, RNA in situ); (embryonic stage 16, RNA in situ); 2 more
- CG10341: (embryonic stage 14, RNA in situ); (embryonic stage 13, RNA in situ); 2 more
- usp: (embryonic stage 12, RNA in situ) PMID:1330482
- rpr: (embryonic stage 16, RNA in situ) PMID:12711543
- D19A: (embryonic stage 14, RNA in situ); (embryonic stage 13, RNA in situ); 2 more
- milt: (embryonic stage 14, RNA in situ); (embryonic stage 15, RNA in situ); 2 more
- CG5618: (embryonic stage 14, RNA in situ); (embryonic stage 15, RNA in situ); 2 more
- Myc: (embryonic stage 14, RNA in situ); (embryonic stage 15, RNA in situ); 2 more
- CASK: (embryonic stage 14, RNA in situ); (embryonic stage 15, RNA in situ); 2 more
- PNPase (Polynucleotide phosphorylase): (embryonic stage 15, RNA in situ); (embryonic stage 13, RNA in situ); 2 more
- CG18476: (embryonic stage 14, RNA in situ); (embryonic stage 13, RNA in situ); 2 more
- ry: (embryonic stage 16, RNA in situ); (embryonic stage 14, RNA in situ); 2 more
- Cyp12a5: (third instar larval stage, RNA in situ) PMID:19289821
- shop: (embryonic stage 15, RNA in situ); (embryonic stage 13, RNA in situ); 2 more
- CG3927: (embryonic stage 15, RNA in situ); (embryonic stage 14, RNA in situ); 2 more
- Cyp6a13: (embryonic stage 15, RNA in situ) PMID:19289821; (embryonic stage 16, RNA in situ) PMID:19289821; 3 more
- Atg7: (embryonic stage 15, RNA in situ); (embryonic stage 14, RNA in situ); 2 more
- RpL3: (embryonic stage 13, RNA in situ); (embryonic stage 16, RNA in situ); 3 more
- Cyp12a4: (third instar larval stage, RNA in situ) PMID:19289821
- l(3)12E7: (embryonic stage, in situ reporter) PMID:28305845
- Hnf4: (wandering third instar larval stage, immunohistochemistry) PMID:19254568; (embryonic stage 16, RNA in situ); 3 more
- CG33672: (embryonic stage 13, RNA in situ); (embryonic stage 14, RNA in situ); 2 more
- mEFG1: (embryonic stage 13, RNA in situ); (embryonic stage 14, RNA in situ); 2 more
- Rpn8: (embryonic stage 13, RNA in situ); (embryonic stage 14, RNA in situ); 2 more
- ATP6AP2: (embryonic stage 15, RNA in situ); (embryonic stage 14, RNA in situ); 2 more
- shg: (embryonic stage 14, RNA in situ); (embryonic stage 16, RNA in situ); 2 more
- CG5800: (embryonic stage 13, RNA in situ); (embryonic stage 15, RNA in situ); 2 more
- CG12608: (embryonic stage 15, RNA in situ); (embryonic stage 14, RNA in situ); 2 more
- CG1354: (embryonic stage 13, RNA in situ); (embryonic stage 14, RNA in situ); 2 more
- Snr1: (embryonic stage 13, RNA in situ); (embryonic stage 16, RNA in situ); 2 more
- CCT6: (embryonic stage 13, RNA in situ); (embryonic stage 15, RNA in situ); 2 more
- AsnRS-m: (embryonic stage 16, RNA in situ); (embryonic stage 14, RNA in situ); 2 more
- CG14543: (embryonic stage 14, RNA in situ); (embryonic stage 13, RNA in situ); 2 more
- Nup54: (embryonic stage 16, RNA in situ); (embryonic stage 13, RNA in situ); 2 more
- Cpsf73: (embryonic stage 15, RNA in situ); (embryonic stage 13, RNA in situ); 2 more
- Alg11: (embryonic stage 13, RNA in situ); (embryonic stage 15, RNA in situ); 2 more
- CG4281: (embryonic stage 13, RNA in situ); (embryonic stage 16, RNA in situ); 2 more
- Acbp5: (embryonic stage 16, RNA in situ); (embryonic stage 14, RNA in situ); 2 more
- Nsun5: (embryonic stage 15, RNA in situ); (embryonic stage 14, RNA in situ); 2 more
- CG15117: (embryonic stage 14, RNA in situ); (embryonic stage 13, RNA in situ); 2 more
- Cyp9h1 (Cytochrome P450 9h1): (third instar larval stage, RNA in situ) PMID:19289821
- papi: (embryonic stage 14, RNA in situ); (embryonic stage 13, RNA in situ); 2 more
- mRpS17: (embryonic stage 15, RNA in situ); (embryonic stage 13, RNA in situ); 2 more
- Tehao: (embryonic stage 13, RNA in situ) PMID:12617819
- CG30159: (embryonic stage 13, RNA in situ); (embryonic stage 16, RNA in situ); 2 more
- Myo31DF: (late embryonic stage, immunohistochemistry) PMID:7589814; (embryonic stage 13, RNA in situ); 3 more
- CG7379: (embryonic stage 13, RNA in situ); (embryonic stage 15, RNA in situ); 2 more
- CG6766: (embryonic stage 16, RNA in situ); (embryonic stage 15, RNA in situ); 2 more
- COX5B: (embryonic stage 13, RNA in situ); (embryonic stage 16, RNA in situ); 2 more
- mRpS29: (embryonic stage 14, RNA in situ); (embryonic stage 13, RNA in situ); 2 more
- SKIP: (embryonic stage 15, RNA in situ); (embryonic stage 16, RNA in situ); 2 more
- galectin: (embryonic stage 13, RNA in situ); (embryonic stage 15, RNA in situ); 2 more
- lectin-37Da: (larval stage, RT-PCR) PMID:16475980
- Nak: (wandering third instar larval stage, in situ reporter)
- Torsin: (embryonic stage 15, RNA in situ); (embryonic stage 13, RNA in situ); 2 more
- Jheh2: (embryonic stage 16, RNA in situ); (embryonic stage 15, RNA in situ); 2 more
- wcd: (embryonic stage 15, RNA in situ); (embryonic stage 16, RNA in situ); 2 more
- Syx1A: (wandering third instar larval stage, in situ reporter)
- Cyp4ac3: (third instar larval stage, RNA in situ) PMID:19289821
- CG33502: (embryonic stage 14, RNA in situ); (embryonic stage 13, RNA in situ); 2 more
- Qsox1: (embryonic stage 13, RNA in situ); (embryonic stage 15, RNA in situ); 2 more
- eIF6: (embryonic stage 13, RNA in situ); (embryonic stage 16, RNA in situ); 2 more
- Trax: (embryonic stage 14, RNA in situ); (embryonic stage 16, RNA in situ); 2 more
- CG11837: (embryonic stage 14, RNA in situ); (embryonic stage 15, RNA in situ); 2 more
- Epp: (embryonic stage 15, RNA in situ); (embryonic stage 16, RNA in situ); 2 more
- CG5567: (embryonic stage 13, RNA in situ); (embryonic stage 15, RNA in situ); 2 more
- CG8064 (uncharacterized protein): (embryonic stage 13, RNA in situ); (embryonic stage 15, RNA in situ); 2 more
- ND-ACP: (embryonic stage 13, RNA in situ); (embryonic stage 16, RNA in situ); 3 more
- Sec6: (embryonic stage 15, RNA in situ); (embryonic stage 16, RNA in situ); 2 more
- CG7860: (embryonic stage 16, RNA in situ); (embryonic stage 13, RNA in situ); 2 more
- Nha1 (Na[+]/H[+] hydrogen antiporter 1): (larval stage, transcript expression) PMID:27250760
- whd: (embryonic stage 13, RNA in situ); (embryonic stage 15, RNA in situ); 2 more
- CG31343: (embryonic stage 14, RNA in situ); (embryonic stage 13, RNA in situ); 2 more
- CG5961: (embryonic stage 14, RNA in situ); (embryonic stage 13, RNA in situ); 2 more
- Atu: (embryonic stage 15, RNA in situ); (embryonic stage 14, RNA in situ); 2 more
- BckdhA: (embryonic stage 13, RNA in situ); (embryonic stage 16, RNA in situ); 2 more
- Prat: (embryonic stage 13, RNA in situ); (embryonic stage 15, RNA in situ); 2 more
- Taf1: (embryonic stage 15, RNA in situ); (embryonic stage 16, RNA in situ); 2 more
- CG18135: (embryonic stage 14, RNA in situ); (embryonic stage 15, RNA in situ); 2 more
- Try29F: (embryonic stage 16, RNA in situ) PMID:8682311; (embryonic stage 17, RNA in situ) PMID:8682311
- CG9568: (embryonic stage 14, RNA in situ); (embryonic stage 13, RNA in situ); 2 more
- p53: (embryonic stage 10, northern) PMID:10778859
- mRpS7: (embryonic stage 14, RNA in situ); (embryonic stage 13, RNA in situ); 2 more
- Arp5: (embryonic stage 16, RNA in situ); (embryonic stage 13, RNA in situ); 2 more
- CG15739: (embryonic stage 15, RNA in situ); (embryonic stage 14, RNA in situ); 2 more
- CSN5: (embryonic stage 14, RNA in situ); (embryonic stage 15, RNA in situ); 2 more
- Alg2: (embryonic stage 16, RNA in situ); (embryonic stage 13, RNA in situ); 2 more
- ebd1: (embryonic stage 14, RNA in situ); (embryonic stage 13, RNA in situ); 2 more
- Mtpbeta: (embryonic stage 15, RNA in situ); (embryonic stage 16, RNA in situ); 2 more
- elB: (embryonic stage 13, RNA in situ); (embryonic stage 16, RNA in situ); 2 more
- larp: (embryonic stage 15, RNA in situ); (embryonic stage 14, RNA in situ); 2 more
- CG4839: (embryonic stage 14, RNA in situ); (embryonic stage 16, RNA in situ); 2 more
- Pepck2: (embryonic stage 15, RNA in situ); (embryonic stage 16, RNA in situ); 2 more
- CG9302: (embryonic stage 16, RNA in situ); (embryonic stage 14, RNA in situ); 2 more
- CG13667 (uncharacterized protein): (embryonic stage 16, RNA in situ); (embryonic stage 14, RNA in situ); 2 more
- IA-2: (first instar larval stage, RNA in situ) PMID:18634898; (third instar larval stage, RNA in situ) PMID:18634898
- TFAM: (embryonic stage 15, RNA in situ); (embryonic stage 14, RNA in situ); 2 more
- ath: (embryonic stage 16, RNA in situ); (embryonic stage 14, RNA in situ); 2 more
- CG5382: (embryonic stage 13, RNA in situ); (embryonic stage 14, RNA in situ); 2 more
- CG31522: (embryonic stage 13, RNA in situ); (embryonic stage 15, RNA in situ); 2 more
- exd: (embryonic stage 16, RNA in situ); (embryonic stage 15, RNA in situ); 2 more
- CG8206: (embryonic stage 14, RNA in situ); (embryonic stage 16, RNA in situ); 2 more
- MICU1 (Mitochondrial calcium uptake 1): (embryonic stage 14, RNA in situ); (embryonic stage 16, RNA in situ); 2 more
- CG34164: (embryonic stage 14, RNA in situ); (embryonic stage 13, RNA in situ); 2 more
- CG17712: (embryonic stage 15, RNA in situ); (embryonic stage 13, RNA in situ); 2 more
- rngo: (embryonic stage 14, RNA in situ); (embryonic stage 13, RNA in situ); 2 more
- Tsp42Ed: (embryonic stage 16, RNA in situ); (embryonic stage 15, RNA in situ); 2 more
- CG32264: (embryonic stage 13, RNA in situ); (embryonic stage 16, RNA in situ); 2 more
- Cth: (embryonic stage 14, RNA in situ); (embryonic stage 15, RNA in situ); 2 more
- CG42455: (embryonic stage 13, RNA in situ); (embryonic stage 14, RNA in situ); 2 more
- Scgbeta: (embryonic stage 14, RNA in situ) PMID:15161095; (embryonic stage 16, RNA in situ) PMID:15161095; 1 more
- crq: (wandering third instar larval stage, RNA in situ) PMID:21948708; (third instar - cleared gut stage, RNA in situ) PMID:21948708
- Aatf: (embryonic stage 15, RNA in situ); (embryonic stage 16, RNA in situ); 2 more
- l(3)mbt: (third instar larval stage, RNA in situ) PMID:8555106
- KdelR (KDEL receptor): (embryonic stage 13, RNA in situ); (embryonic stage 13, RNA in situ) PMID:24204897; 4 more
- Tom70: (embryonic stage 15, RNA in situ); (embryonic stage 13, RNA in situ); 2 more
- CG17107: (embryonic stage 14, RNA in situ); (embryonic stage 15, RNA in situ); 2 more
- rho-7: (embryonic stage 16, RNA in situ); (embryonic stage 14, RNA in situ); 2 more
- Hmu: (embryonic stage 15, RNA in situ); (embryonic stage 13, RNA in situ); 2 more
- Mulk: (embryonic stage 15, RNA in situ); (embryonic stage 13, RNA in situ); 2 more
- Syn1: (embryonic stage, RNA in situ) PMID:15161095
- mRpL10: (embryonic stage 13, RNA in situ); (embryonic stage 16, RNA in situ); 2 more
- Rab18: (embryonic stage 15, RNA in situ); (embryonic stage 14, RNA in situ); 2 more
- Ran: (embryonic stage 15, RNA in situ); (embryonic stage 13, RNA in situ); 2 more
- snsl: (embryonic stage 15, RNA in situ); (embryonic stage 13, RNA in situ); 2 more
- Cyp6a14 (Cytochrome P450 6a14): (third instar larval stage, RNA in situ) PMID:19289821
- toto: (embryonic stage, in situ reporter) PMID:8725239; (larval stage, in situ reporter) PMID:8725239
- bap: (embryonic stage 11, northern) PMID:8101173; (embryonic stage 10, northern) PMID:8101173
- Cpsf100: (embryonic stage 16, RNA in situ); (embryonic stage 13, RNA in situ); 2 more
- Sf3b2: (embryonic stage 15, RNA in situ); (embryonic stage 13, RNA in situ); 2 more
- mura: (embryonic stage 15, RNA in situ); (embryonic stage 16, RNA in situ); 2 more
- CG17597 (uncharacterized protein): (embryonic stage 13, RNA in situ); (embryonic stage 15, RNA in situ); 2 more
- Cerk: (embryonic stage 15, RNA in situ); (embryonic stage 14, RNA in situ); 2 more
- Gmppb: (embryonic stage 16, RNA in situ); (embryonic stage 15, RNA in situ); 2 more
- Phb1 (Prohibitin 1): (embryonic stage 14, RNA in situ); (embryonic stage 15, RNA in situ); 2 more
- Sik2: (third instar larval stage, RT-PCR) PMID:21127058
- MSBP: (embryonic stage 16, RNA in situ); (embryonic stage 15, RNA in situ); 2 more
- CG9394: (embryonic stage 13, RNA in situ); (embryonic stage 16, RNA in situ); 2 more
- CG3719: (embryonic stage 13, RNA in situ); (embryonic stage 16, RNA in situ); 2 more
- Smox: (embryonic stage 16, RNA in situ); (embryonic stage 15, RNA in situ); 2 more
- Ogdh: (embryonic stage 16, RNA in situ); (embryonic stage 15, RNA in situ); 2 more
- Bap170: (embryonic stage 16, RNA in situ); (embryonic stage 15, RNA in situ); 2 more
- Mondo: (embryonic stage 14, RNA in situ); (embryonic stage 13, RNA in situ); 2 more
- atl: (embryonic stage 14, RNA in situ); (embryonic stage 16, RNA in situ); 2 more
- Muted: (embryonic stage 15, RNA in situ); (embryonic stage 13, RNA in situ); 2 more
- Gem2: (embryonic stage 15, RNA in situ); (embryonic stage 16, RNA in situ); 2 more
- CG8461: (embryonic stage 15, RNA in situ); (embryonic stage 16, RNA in situ); 2 more
- 140up: (embryonic stage 16, RNA in situ); (embryonic stage 15, RNA in situ); 2 more
- bonsai: (larval stage, RNA in situ) PMID:14651932; (embryonic stage 15, RNA in situ); 3 more
- P58IPK: (embryonic stage 15, RNA in situ); (embryonic stage 14, RNA in situ); 2 more
- CG3529: (embryonic stage 16, RNA in situ); (embryonic stage 14, RNA in situ); 2 more
- CG3008: (embryonic stage 13, RNA in situ); (embryonic stage 15, RNA in situ); 2 more
- CG8010: (embryonic stage 13, RNA in situ); (embryonic stage 15, RNA in situ); 2 more
- mRpS31: (embryonic stage 15, RNA in situ); (embryonic stage 14, RNA in situ); 2 more
- GstD3: (embryonic stage 15, RNA in situ); (embryonic stage 14, RNA in situ); 2 more
- ND-ASHI: (embryonic stage 13, RNA in situ); (embryonic stage 15, RNA in situ); 2 more
- Chro: (embryonic stage 16, RNA in situ); (embryonic stage 13, RNA in situ); 2 more
- CG9008: (embryonic stage 13, RNA in situ); (embryonic stage 14, RNA in situ); 2 more
- CG10053: (embryonic stage 13, RNA in situ); (embryonic stage 15, RNA in situ); 2 more
- Cyp6a21 (Cytochrome P450 6a21): (third instar larval stage, RNA in situ) PMID:19289821
- CG32708: (embryonic stage 14, RNA in situ); (embryonic stage 16, RNA in situ); 2 more
- PIG-S: (embryonic stage 13, RNA in situ); (embryonic stage 14, RNA in situ); 2 more
- kat80: (embryonic stage 16, RNA in situ); (embryonic stage 15, RNA in situ); 2 more
- CG9799: (embryonic stage 15, RNA in situ); (embryonic stage 13, RNA in situ); 2 more
- CG14721 (uncharacterized protein): (embryonic stage 16, RNA in situ); (embryonic stage 14, RNA in situ); 2 more
- spartin: (embryonic stage 15, RNA in situ); (embryonic stage 16, RNA in situ); 2 more
- CG10979 (uncharacterized protein): (embryonic stage 14, RNA in situ); (embryonic stage 13, RNA in situ); 2 more
- PolD1: (embryonic stage 13, RNA in situ); (embryonic stage 15, RNA in situ); 2 more
- CG5381: (embryonic stage 15, RNA in situ); (embryonic stage 16, RNA in situ); 2 more
- CG32813: (embryonic stage 16, RNA in situ); (embryonic stage 15, RNA in situ); 2 more
- BI-1: (embryonic stage 14, RNA in situ); (embryonic stage 13, RNA in situ); 2 more
- CG10462: (embryonic stage 16, RNA in situ); (embryonic stage 13, RNA in situ); 2 more
- l(2)34Fd (lethal (2) 34Fd): (embryonic stage 16, RNA in situ); (embryonic stage 14, RNA in situ); 2 more
- shv: (embryonic stage 13, RNA in situ); (embryonic stage 15, RNA in situ); 2 more
- Sema1a: (embryonic stage 15, RNA in situ); (embryonic stage 13, RNA in situ); 2 more
- Sema2a: (embryonic stage 16, RNA in situ); (embryonic stage 15, RNA in situ); 2 more
- alpha-Est5: (embryonic stage 15, RNA in situ); (embryonic stage 14, RNA in situ); 2 more
- CG31300: (embryonic stage 16, RNA in situ); (embryonic stage 13, RNA in situ); 2 more
- AstA: (third instar larval stage, mass spec) PMID:21214272
- Nup50: (embryonic stage 13, RNA in situ); (embryonic stage 16, RNA in situ); 2 more
- Dp: (embryonic stage 16, RNA in situ); (embryonic stage 14, RNA in situ); 2 more
- chk: (embryonic stage 16, RNA in situ); (embryonic stage 15, RNA in situ); 2 more
- Raf (Raf oncogene): (embryonic stage 13, RNA in situ); (embryonic stage 16, RNA in situ); 2 more
- CG13360: (embryonic stage 13, RNA in situ); (embryonic stage 15, RNA in situ); 2 more
- CG4022: (embryonic stage 15, RNA in situ); (embryonic stage 13, RNA in situ); 2 more
- RabGGTb: (embryonic stage 15, RNA in situ); (embryonic stage 14, RNA in situ); 2 more
- spidey (spidey): (embryonic stage 15, RNA in situ); (embryonic stage 13, RNA in situ); 2 more
- Vha36-1: (embryonic stage 16, RNA in situ); (embryonic stage 14, RNA in situ); 2 more
- CG7766: (embryonic stage 15, RNA in situ); (embryonic stage 16, RNA in situ); 2 more
- CG31809: (embryonic stage 15, RNA in situ); (embryonic stage 13, RNA in situ); 2 more
- x16: (embryonic stage 14, RNA in situ); (embryonic stage 13, RNA in situ); 2 more
- CG14722: (embryonic stage 16, RNA in situ); (embryonic stage 15, RNA in situ); 2 more
- Cyp311a1 (Cytochrome P450 311a1): (third instar larval stage, RNA in situ) PMID:19289821
- BEAF-32: (embryonic stage 16, RNA in situ); (embryonic stage 14, RNA in situ); 2 more
- Slimp (Seryl-tRNA synthetase-like insect mitochondrial protein): (embryonic stage 15, RNA in situ); (embryonic stage 13, RNA in situ); 2 more
- Tep4: (embryonic stage 14, RNA in situ); (embryonic stage 16, RNA in situ); 2 more
- GlyRS: (embryonic stage 16, RNA in situ); (embryonic stage 13, RNA in situ); 2 more
- CG13220 (uncharacterized protein): (embryonic stage 13, RNA in situ); (embryonic stage 14, RNA in situ); 2 more
- Scr: (embryonic stage 14, immunohistochemistry) PMID:2573526; (embryonic stage 13, immunohistochemistry) PMID:2573526
- Lrpprc2: (embryonic stage 14, RNA in situ); (embryonic stage 13, RNA in situ); 2 more
- tsh: (embryonic stage, in situ reporter); (embryonic stage 13, RNA in situ); 5 more
- p115: (embryonic stage 14, RNA in situ); (embryonic stage 15, RNA in situ); 2 more
- ArfGAP3: (embryonic stage 13, RNA in situ); (embryonic stage 15, RNA in situ); 2 more
- CG15211: (embryonic stage 15, RNA in situ); (embryonic stage 14, RNA in situ); 2 more
- Mip: (embryonic stage 13, RNA in situ); (embryonic stage 16, RNA in situ); 3 more
- fray: (embryonic stage 17, RNA in situ) PMID:11163267; (embryonic stage 16, RNA in situ) PMID:11163267; 5 more
- ND-B22: (embryonic stage 14, RNA in situ); (embryonic stage 13, RNA in situ); 2 more
- Ilp5: (third instar larval stage, RNA in situ) PMID:11250149
- Noc3: (embryonic stage 15, RNA in situ); (embryonic stage 16, RNA in situ); 2 more
- RpS12: (embryonic stage 14, RNA in situ); (embryonic stage 16, RNA in situ); 2 more
- Bdp1: (embryonic stage 15, RNA in situ); (embryonic stage 14, RNA in situ); 2 more
- Ada3: (embryonic stage 13, RNA in situ); (embryonic stage 16, RNA in situ); 2 more
- mRpS2: (embryonic stage 15, RNA in situ); (embryonic stage 13, RNA in situ); 2 more
- VhaAC45: (embryonic stage 14, RNA in situ); (embryonic stage 13, RNA in situ); 2 more
- TfIIB: (embryonic stage 16, RNA in situ); (embryonic stage 13, RNA in situ); 2 more
- Pfas: (embryonic stage 15, RNA in situ); (embryonic stage 16, RNA in situ); 2 more
- CG7714: (embryonic stage 14, RNA in situ); (embryonic stage 16, RNA in situ); 2 more
- CG14830 (uncharacterized protein): (embryonic stage 14, RNA in situ); (embryonic stage 16, RNA in situ); 2 more
- alpha-PheRS: (embryonic stage 13, RNA in situ); (embryonic stage 15, RNA in situ); 2 more
- CG11562: (embryonic stage 16, RNA in situ); (embryonic stage 14, RNA in situ); 2 more
- mnd: (embryonic stage 14, RNA in situ); (embryonic stage 15, RNA in situ); 2 more
- Dys: (embryonic stage 14, RNA in situ) PMID:15161095; (embryonic stage 16, RNA in situ); 6 more
- PolE4: (embryonic stage 16, RNA in situ); (embryonic stage 14, RNA in situ); 2 more
- CG1074: (embryonic stage 14, RNA in situ); (embryonic stage 13, RNA in situ); 2 more
- RhoGAP1A: (embryonic stage 16, RNA in situ); (embryonic stage 13, RNA in situ); 2 more
- ATPsynF: (embryonic stage 14, RNA in situ); (embryonic stage 15, RNA in situ); 2 more
- Ndg: (embryonic stage 16, RNA in situ) PMID:22378636; (embryonic stage 16, immunohistochemistry) PMID:21387145
- levy: (embryonic stage 16, RNA in situ); (embryonic stage 13, RNA in situ); 2 more
- her: (embryonic stage 13, RNA in situ); (embryonic stage 14, RNA in situ); 2 more
- dbe: (embryonic stage 15, RNA in situ); (embryonic stage 16, RNA in situ); 2 more
- pdgy: (embryonic stage 15, RNA in situ); (embryonic stage 16, RNA in situ); 2 more
- Set: (embryonic stage 15, RNA in situ); (embryonic stage 13, RNA in situ); 2 more
- CG6178: (embryonic stage 16, RNA in situ); (embryonic stage 15, RNA in situ); 2 more
- Chc: (embryonic stage 16, RNA in situ) PMID:19577664; (embryonic stage 16, immunohistochemistry) PMID:19577664; 15 more
- CG31368: (embryonic stage 13, RNA in situ); (embryonic stage 16, RNA in situ); 2 more
- l(3)03773: (wandering third instar larval stage, in situ reporter)
- pit: (embryonic stage 16, RNA in situ); (embryonic stage 16, RNA in situ) PMID:9716523; 3 more
- CG14715: (embryonic stage 16, RNA in situ); (embryonic stage 14, RNA in situ); 2 more
- CG13082: (embryonic stage 15, RNA in situ); (embryonic stage 13, RNA in situ); 2 more
- CG1542: (embryonic stage 14, RNA in situ); (embryonic stage 13, RNA in situ); 2 more
- NHP2: (embryonic stage 16, RNA in situ); (embryonic stage 13, RNA in situ); 2 more
- Zfrp8: (embryonic stage 13, RNA in situ); (embryonic stage 15, RNA in situ); 2 more
- hid: (embryonic stage 16, RNA in situ); (embryonic stage 15, RNA in situ); 3 more
- MTF-1: (embryonic stage 16, RNA in situ); (embryonic stage 14, RNA in situ); 2 more
- sordd1: (embryonic stage 15, RNA in situ); (embryonic stage 16, RNA in situ); 2 more
- neur: (embryonic stage, in situ reporter) PMID:9409832
- bic: (embryonic stage 16, RNA in situ); (embryonic stage 14, RNA in situ); 2 more
- Ada2a: (embryonic stage 16, RNA in situ); (embryonic stage 15, RNA in situ); 2 more
- Tsp29Fa (Tetraspanin 29Fa): (embryonic stage, RNA in situ) PMID:29518114; (embryonic stage 16, RNA in situ); 3 more
- Cyp4d14: (embryonic stage 15, RNA in situ) PMID:19289821; (embryonic stage 14, RNA in situ) PMID:19289821; 3 more
- NKAIN: (embryonic stage 13, RNA in situ); (embryonic stage 14, RNA in situ); 2 more
- Apt1: (embryonic stage 15, RNA in situ); (embryonic stage 14, RNA in situ); 2 more
- ds: (embryonic stage, in situ reporter)
- Alg12: (embryonic stage 13, RNA in situ); (embryonic stage 16, RNA in situ); 2 more
- geminin: (embryonic stage 13, RNA in situ); (embryonic stage 15, RNA in situ); 2 more
- Prosalpha4: (embryonic stage 13, RNA in situ); (embryonic stage 14, RNA in situ); 2 more
- CG7369 (uncharacterized protein): (embryonic stage 16, RNA in situ); (embryonic stage 13, RNA in situ); 2 more
- IntS4: (embryonic stage 15, RNA in situ); (embryonic stage 14, RNA in situ); 2 more
- CG32625: (embryonic stage 16, RNA in situ); (embryonic stage 14, RNA in situ); 2 more
- Cog6: (embryonic stage 15, RNA in situ); (embryonic stage 16, RNA in situ); 2 more
- CAH2: (larval stage, transcript expression) PMID:27250760
- nmo: (wandering third instar larval stage, in situ reporter)
- p38b: (embryonic stage 14, RNA in situ); (embryonic stage 13, RNA in situ); 2 more
- Esp: (embryonic stage 15, RNA in situ); (embryonic stage 14, RNA in situ); 2 more
- nSMase: (embryonic stage 15, RNA in situ); (embryonic stage 13, RNA in situ); 2 more
- PhKgamma: (embryonic stage 15, RNA in situ); (embryonic stage 16, RNA in situ); 2 more
- ClC-a: (embryonic stage 14, RNA in situ); (embryonic stage 15, RNA in situ); 2 more
- mRpL45: (embryonic stage 16, RNA in situ); (embryonic stage 15, RNA in situ); 2 more
- CG2162: (embryonic stage 15, RNA in situ); (embryonic stage 13, RNA in situ); 2 more
- mRpL41: (embryonic stage 14, RNA in situ); (embryonic stage 16, RNA in situ); 2 more
- sta: (embryonic stage 16, RNA in situ); (embryonic stage 14, RNA in situ); 2 more
- CG10300: (embryonic stage 13, RNA in situ); (embryonic stage 16, RNA in situ); 2 more
- Atg1: (embryonic stage 16, RNA in situ); (embryonic stage 14, RNA in situ); 2 more
- CG7457: (embryonic stage 16, RNA in situ); (embryonic stage 15, RNA in situ); 2 more
- Kap-alpha3: (embryonic stage 13, RNA in situ); (embryonic stage 14, RNA in situ); 2 more
- CG46280: (embryonic stage 16, RNA in situ); (embryonic stage 13, RNA in situ); 2 more
- CG9667: (embryonic stage 15, RNA in situ); (embryonic stage 14, RNA in situ); 2 more
- Polr2B: (embryonic stage 14, RNA in situ); (embryonic stage 15, RNA in situ); 2 more
- Trmt6: (embryonic stage 15, RNA in situ); (embryonic stage 14, RNA in situ); 2 more
- CG4511: (embryonic stage 16, RNA in situ); (embryonic stage 13, RNA in situ); 2 more
- CG9231: (embryonic stage 15, RNA in situ); (embryonic stage 13, RNA in situ); 2 more
- sigmar: (dorsal closure stage, RNA in situ) PMID:25836674; (embryonic stage 10, RNA in situ) PMID:25836674; 14 more
- Sms: (embryonic stage 16, RNA in situ); (embryonic stage 13, RNA in situ); 2 more
- Tsp42Ef: (embryonic stage 15, RNA in situ); (embryonic stage 14, RNA in situ); 2 more
- VhaM9.7-b: (embryonic stage 13, RNA in situ); (embryonic stage 15, RNA in situ); 2 more
- CG11825 (uncharacterized protein): (embryonic stage 14, RNA in situ) PMID:23841016; (embryonic stage 16, RNA in situ) PMID:23841016; 1 more
- CCHa1: (third instar larval stage, mass spec) PMID:21214272
- CG6830: (embryonic stage 14, RNA in situ); (embryonic stage 13, RNA in situ); 2 more
- Vha26: (embryonic stage 16, RNA in situ); (embryonic stage 13, RNA in situ); 2 more
